positive regulation of T cell mediated immunity
Rattus norvegicus, Gene Ontology annotations

Any process that activates or increases the frequency, rate, or extent of T cell mediated immunity.

Identifier: GO:0002711
Synonyms: positive regulation of T lymphocyte mediated immunity; positive regulation of T-cell mediated immunity; positive regulation of T-lymphocyte mediated immunity; up regulation of T cell mediated immunity; up-regulation of T cell mediated immunity; upregulation of T cell mediated immunity
Parent terms: is a positive regulation of lymphocyte mediated immunity; is a regulation of T cell mediated immunity; is a positive regulation of adaptive immune response based on somatic recombination of immune receptors built from immunoglobulin superfamily domains
Regulates: positively regulates T cell mediated immunity
Child terms with annotated genes: positive regulation of type IV hypersensitivity (1); positive regulation of T cell mediated cytotoxicity (35); positive regulation of T cell cytokine production (31); positive regulation of T cell mediated immune response to tumor cell (11); positive regulation of peripheral T cell tolerance induction (1)
Aspect: biological process
Evidence codes: IEA electronic annotation; ISO sequence orthology

Genes annotated directly (2):
- Zbtb1 (zinc finger and BTB domain containing 1): involved in, IEA; ISO
- Ptprc (protein tyrosine phosphatase, receptor type, C): acts upstream of or within, ISO

Further genes annotated to more specific terms (70):
B2m, RT1-CE5, Hspd1, Il6, Fadd, Zp3, Stx7, Klhl22, Fzd5, Nectin2, Sash3, Il18r1, Cyrib, Sectm1a, Hspa1b, Slamf1, RT1-Db1, Nmu, Pvr, Foxp3, Il12b, LOC120093164, Tbx21, Il1b, Slc22a13,
Il23a, Il18, Fbxo38, Arid5a, Cd1d1, Hspa8, Nlrp3, Xcl1, RT1-M1-5, H60al, Map3k7, Sectm1b, Nmur1, RT1-M6-2, Traf6, Cd24, Rsad2, P2rx7, Cd81, Prkaa1, Raet1l, RT1-A2, RT1-A1, Cd7, Tap2,
Gata3, Cd55, Malt1, Raet1ll1, Mr1, Prkcz, RT1-CE16, Tnfsf4, RT1-A, Traf2, Ywhag, Il12a, Azgp1, Hspa1a, RT1-M2, H2-m10.6l, Dennd1b, Il4, RT1-Da, Il1r1
